Organism: Mus musculus
Source: Alliance of Genome Resources disease annotations
Evidence codes: IEA electronic annotation

Associated genes (1):
- Nup54 (nucleoporin 54): implicated via orthology, IEA based on NUP54 (Hsa)

Disease: dystonia 37, early-onset with striatal lesions
A dystonia characterized by the onset of progressive dystonia, dysphagia, and choreoathetosis in the first months or years of life that has material basis in homozygous or compound heterozygous mutations in the NUP54 gene on chromosome 4q21.
Identifier: DOID:0060956
Synonyms: DYT37
Parent terms: is a autosomal recessive disease; is a dystonia
